microRNA set: KHDC3L
Species: Homo sapiens
Database: miEAA, miRTarBase mature

microRNAs (1):
hsa-miR-335-5p
